Nail Dysplasia
Homo sapiens, Harmonizome dataset DisGeNET Gene-Disease Associations

The presence of developmental dysplasia of the nail. (Human Phenotype Ontology, HP_0002164)

Link: https://www.disgenet.org/browser/0/1/0/C1834405
Set type: disease
Association: gene-disease associations curated from genetic association studies
Measurement: genetic association by data aggregation from genome-wide association and other genetic association studies

Genes (78):
- EXT2 (exostosin glycosyltransferase 2)
- LRP4 (LDL receptor related protein 4)
- KRT86 (keratin 86)
- TBC1D24 (TBC1 domain family member 24)
- NTRK1 (neurotrophic receptor tyrosine kinase 1)
- KRT81 (keratin 81)
- PLEC (plectin)
- INSR (insulin receptor)
- STIM1 (stromal interaction molecule 1)
- FZD1 (frizzled class receptor 1)
- KIF22 (kinesin family member 22)
- RIPK4 (receptor interacting serine/threonine kinase 4)
- UBE2A (ubiquitin conjugating enzyme E2 A)
- ITGB4 (integrin subunit beta 4)
- SOST (sclerostin)
- LAMC2 (laminin subunit gamma 2)
- ITGA6 (integrin subunit alpha 6)
- GLI1 (GLI family zinc finger 1)
- EVC (EvC ciliary complex subunit 1)
- PLOD3 (procollagen-lysine,2-oxoglutarate 5-dioxygenase 3)
- TERT (telomerase reverse transcriptase)
- WNT10A (Wnt family member 10A)
- NOP10 (NOP10 ribonucleoprotein)
- ALG3 (ALG3 alpha-1,3- mannosyltransferase)
- EDAR (ectodysplasin A receptor)
- DSP (desmoplakin)
- COL7A1 (collagen type VII alpha 1 chain)
- GPC3 (glypican 3)
- FLNA (filamin A)
- WRAP53 (WD repeat containing antisense to TP53)
- KCTD1 (potassium channel tetramerization domain containing 1)
- TRPV3 (transient receptor potential cation channel subfamily V member 3)
- BMP4 (bone morphogenetic protein 4)
- FZD6 (frizzled class receptor 6)
- TP63 (tumor protein p63)
- LMNA (lamin A/C)
- SATB2 (SATB homeobox 2)
- KRT14 (keratin 14)
- SMC1A (structural maintenance of chromosomes 1A)
- NHP2 (NHP2 ribonucleoprotein)
- ABCA1 (ATP binding cassette subfamily A member 1)
- TINF2 (TERF1 interacting nuclear factor 2)
- WDR35 (WD repeat domain 35)
- ARID1B (AT-rich interaction domain 1B)
- GLI3 (GLI family zinc finger 3)
- NECTIN1 (nectin cell adhesion molecule 1)
- LAMA3 (laminin subunit alpha 3)
- TRRAP (transformation/transcription domain associated protein)
- ANTXR1 (ANTXR cell adhesion molecule 1)
- KRT17 (keratin 17)
- IKBKG (inhibitor of nuclear factor kappa B kinase regulatory subunit gamma)
- KRT5 (keratin 5)
- EVC2 (EvC ciliary complex subunit 2)
- EDARADD (EDAR associated via death domain)
- SRY (sex determining region Y)
- ZMPSTE24 (zinc metallopeptidase STE24)
- GJB2 (gap junction protein beta 2)
- WNT7A (Wnt family member 7A)
- LMX1B (LIM homeobox transcription factor 1 beta)
- MBTPS2 (membrane bound transcription factor peptidase, site 2)
- KRT85 (keratin 85)
- DPM1 (dolichyl-phosphate mannosyltransferase subunit 1, catalytic)
- LAMB3 (laminin subunit beta 3)
- PORCN (porcupine O-acyltransferase)
- CTC1 (CST telomere replication complex component 1)
- KRT83 (keratin 83)
- ATL1 (atlastin GTPase 1)
- PHYH (phytanoyl-CoA 2-hydroxylase)
- GJB6 (gap junction protein beta 6)
- MMP1 (matrix metallopeptidase 1)
- FZD5 (frizzled class receptor 5)
- PEX7 (peroxisomal biogenesis factor 7)
- MSX1 (msh homeobox 1)
- POC1A (POC1 centriolar protein A)
- GPC4 (glypican 4)
- GJA1 (gap junction protein alpha 1)
- DYNC2LI1 (dynein cytoplasmic 2 light intermediate chain 1)
- COL17A1 (collagen type XVII alpha 1 chain)
